Disease: Phosphoenolpyruvate Carboxykinase Deficiency, Cytosolic
Species: Homo sapiens
Database: Rat Genome Database disease ontology annotations
Identifier: DOID:9007493
Synonyms: PCK1 DEFICIENCY, CYTOSOLIC; PCK1-RELATED CONDITION; PCK1-RELATED DISORDERS; PCKDC; PEPCK DEFICIENCY, CYTOSOLIC; Phosphoenolpyruvate Carboxykinase Deficiency, Cytosolic
Parent terms: is a Phosphoenolpyruvate Carboxykinase Deficiency
Evidence codes: IAGP association of genotype and phenotype

Genes annotated directly (1):
- PCK1 (phosphoenolpyruvate carboxykinase 1): IAGP from ClinVar; IAGP from OMIM; IAGP from ClinVar PMID:1092127; 3 more
